Kinase: MAPKAPK3 (MAPK activated protein kinase 3)
Species: Homo sapiens
Database: KEA3, STRING.bind library
Content: physical partners from STRING

Interacting proteins (12):
DNAJB6, MAPK1, MAPK11, MAPK12, MAPK13, MAPK14, MAPK15, MAPK3, MAPK4, MAPK6, MAPK7, MAPKAPK2
